Organism: Homo sapiens
Source: HGNC gene groups

Twinfilin binding protein family (2):
TWF1, TWF2

Cofilin family (3):
- CFL1 (cofilin 1)
- CFL2 (cofilin 2)
- DSTN (destrin, actin depolymerizing factor)

Glia maturation family (2):
- GMFB (glia maturation factor beta)
- GMFG (glia maturation factor gamma)

Drebrin family (2):
DBN1, DBNL

Coactosin like binding protein family (1):
- COTL1 (coactosin like F-actin binding protein 1)

Gene group: Actin-depolymerising factor homology domain containing
The actin-depolymerizing factor homology (ADF-H) domain is a structurally conserved protein motif, which promotes cytoskeletal dynamics by interacting with monomeric and/or filamentous actin, and with the Arp2/3 complex. Despite their structural homology, the five classes of ADF-H domain proteins display distinct biochemical activities and cellular roles. References: PMID:21850706.
Identifier: HGNC group 3712
Child terms with annotated genes: Twinfilin actin binding protein family (TWF) (2); Cofilin family (CFL) (3); Glia maturation factor family (GMF) (2); Drebrin family (DBN) (2); Coactosin like F-actin binding protein family (COTL) (1)
